# Malan overgrowth syndrome

Organism: Homo sapiens
Source: GenCC gene-disease validity submissions

Genes (1):
- NFIX (nuclear factor I X): definitive (autosomal dominant, Ambry Genetics); definitive (autosomal dominant, ClinGen) PMID:17353270 PMID:20673863; definitive (autosomal dominant, Illumina) PMID:17353270 PMID:20673863; strong (autosomal dominant, Labcorp Genetics (formerly Invitae)) PMID:17353270 PMID:20673863; 2 more

Identifier: MONDO:0013885
